GO term: regulation of intracellular pH
Species: Escherichia coli K-12
Database: Gene Ontology annotations
Description: Any process that modulates the internal pH of a cell, corresponding to a change in hydrogen ion concentration.
Identifier: GO:0051453
Synonyms: cell pH regulation; cellular hydrogen ion homeostasis; cellular pH regulation; pH regulation in cell; proton homeostasis; regulation of cell pH
Parent terms: is a regulation of pH; is a intracellular monoatomic cation homeostasis; is a regulation of biological quality
Child terms with annotated genes: intracellular pH elevation (6)
Aspect: biological process
Evidence codes: IBA biological aspect of ancestor; NAS non-traceable author statement; TAS traceable author statement

Genes annotated directly (6):
- kefB (K(+) : H(+) antiporter KefB): involved in, NAS PMID:9023177
- kefF (regulator of KefC-mediated potassium transport and quinone oxidoreductase): involved in, NAS PMID:21041667
- kefC (K(+) : H(+) antiporter KefC): involved in, NAS PMID:21041667
- kefG (glutathione-regulated potassium-efflux system ancillary protein KefG): involved in, NAS PMID:9023177
- nhaA (Na(+):H(+) antiporter NhaA): involved in, TAS PMID:21464825
- yjcE (putative transporter YjcE): involved in, IBA

Complexes and other annotated entities (2):
- Glutathione-regulated potassium-efflux system KefB-KefG complex: involved in, NAS PMID:9023177
- Glutathione-regulated potassium-efflux system KefC-KefF complex: involved in, NAS PMID:21041667

Further genes annotated to more specific terms (4):
adiA, gadB, gadC, gadA
